Golgi Cisternae Pericentriolar Stack Reorganization
Homo sapiens, Harmonizome dataset Reactome Pathways

Link: http://www.reactome.org/PathwayBrowser/#/R-HSA-162658
Set type: pathway
Association: protein-pathway associations from curated pathways
Measurement: association by literature curation

Genes (14):
MAPK1, USO1, BLZF1, GORASP2, RAB1A, GORASP1, PLK1, GOLGA2, RAB2A, CCNB1, CDK1, CCNB2, MAPK3, RAB1B
